Organism: Candida albicans SC5314
Source: Gene Ontology annotations
Aspect: biological process
Evidence codes: IBA biological aspect of ancestor; IEA electronic annotation

Genes annotated directly (2):
- CAALFM_C404810CA (tRNA (guanine46-N7)-methyltransferase): involved in, IBA
- CAALFM_C702340CA (uncharacterized protein): acts upstream of or within, IEA

Further genes annotated to more specific terms (1):
- BUD23 (18S rRNA (guanine1575-N7)-methyltransferase)

GO term: RNA (guanine-N7)-methylation
The addition of a methyl group to the N7 atom in the base portion of a guanine nucleotide residue in an RNA molecule.
Identifier: GO:0036265
Parent terms: is a RNA methylation
Child terms with annotated genes: rRNA (guanine-N7)-methylation (1)
